# pole bud

Organism: Drosophila melanogaster
Source: Alliance of Genome Resources curated wild-type expression

Cytoplasmic bud that forms at the posterior pole of the embryo during cycle 9. Pole buds give rise to the pole cells.

Genes expressed here (5):
- CalpA (Calpain-A): (embryonic stage 1, immunohistochemistry) PMID:7929201; (embryonic stage 2, immunohistochemistry) PMID:7929201
- nanos (nanos): (embryonic stage 3, RNA in situ) PMID:7515724
- vas (vasa): (embryonic stage 4, immunohistochemistry) PMID:2151612; (cleavage stage, immunohistochemistry) PMID:2119289
- Nin (Ninein): (embryonic stage 3, immunohistochemistry) PMID:27422905; (embryonic stage 2, immunohistochemistry) PMID:27422905; 2 more
- Syx1A (Syntaxin 1A): (embryonic cycle 14, immunohistochemistry) PMID:8978057

Identifier: FBbt:00000091
Parent terms: is a cell component; part of syncytial blastoderm embryo
